GO term: epithelial cilium movement involved in determination of left/right asymmetry
Species: Mus musculus
Database: Gene Ontology annotations
Description: The movement of cilia of epithelial cells of the Left Right Organizer (LRO), also referred to as the node in mouse or the Kupffer's vesicle in zebrafish, resulting in the leftward fluid flow across the LRO and generation or transport of a signal which determines asymmetry in an organism's body plan with respect to the left and right halves.
Identifier: GO:0060287
Synonyms: cilium movement involved in determinationof L/R asymmetry
Parent terms: is a epithelial cilium movement involved in extracellular fluid movement; part of determination of left/right symmetry
Aspect: biological process
Evidence codes: IBA biological aspect of ancestor; IEA electronic annotation; IMP mutant phenotype; ISO sequence orthology; ISS sequence or structural similarity

Genes annotated directly (11):
- Ccdc39 (coiled-coil domain containing 39): involved in, ISS; IBA; IEA; ISO
- Ccdc40 (coiled-coil domain containing 40): involved in, IMP PMID:21131974; IBA; ISO
- Cfap45 (cilia and flagella associated protein 45): acts upstream of or within, IMP (occurs in node; occurs in 9+0 motile cilium) PMID:33139725
- Cfap53 (cilia and flagella associated protein 53): acts upstream of or within, IMP (occurs in node; occurs in 9+0 motile cilium) PMID:33347437 | involved in, ISS
- Dnaaf11 (dynein axonemal assembly factor 11): acts upstream of or within, IMP (occurs in node) PMID:27353389 | involved in, IEA; ISO
- Dnah11 (dynein, axonemal, heavy chain 11): acts upstream of or within, IMP PMID:10549278; IMP PMID:22102620
- Invs (inversin): acts upstream of or within, IMP PMID:10549278
- Odad3 (outer dynein arm docking complex subunit 3): acts upstream of or within, IMP PMID:31383820
- Odad4 (outer dynein arm complex subunit 4): acts upstream of or within, IMP (occurs in embryo) PMID:27486780; IMP (occurs in node) PMID:27486780 | involved in, IEA
- Ofd1 (OFD1, centriole and centriolar satellite protein): involved in, IMP PMID:16311594
- Rfx3 (regulatory factor X, 3 (influences HLA class II expression)): involved in, IMP PMID:15121860
